Organism: Candida tropicalis MYA-3404
Source: Gene Ontology annotations
Aspect: biological process
Evidence codes: IEA electronic annotation

Genes annotated directly (1):
- CDC20 (ubiquitin-protein transferase activating protein): acts upstream of or within, IEA

GO term: mitotic metaphase
The cell cycle phase, following prophase, during which chromosomes become aligned on the equatorial plate of the cell as part of a mitotic cell cycle.
Identifier: GO:0000089
Parent terms: is a metaphase; part of mitotic M phase
